Set: ill
Species: Homo sapiens
Database: Harmonizome dataset GeneRIF Biological Term Annotations
Set type: biological term
Association: gene-biological term associations from literature-supported statements describing functions of genes
Measurement: association by literature curation

Genes (70):
ACE, ADIPOQ, AGER, AMPH, ANGPT1, ANGPT2, AOC3, C5AR1, CALCA, CASP1, CD14, CD163, CDH5, CHGA, CRP, CST3, CXCL8, CYP2D6, EGF, EPO, FCGR1A, FCGR2A, FGB, FGF2, GH1,
GSTP1, HBA1, HMOX1, HSPD1, IAPP, IGF1, IL10, IL18, IL1R2, IL6, ITGA2B, ITGB3, LBP, LCN2, LEPQTL1, LEPR, LGR5, MBL2, MEFV, MMP2, MMP9, NLRP1, NLRP12, NOS3, NR3C1,
P2RX7, PAPPA, PON1, PRDX4, PROCR, PSMA3, PYCARD, SDC1, SELE, SERPINE1, SLC16A2, SOD2, TIMP1, TIMP2, TLR2, TMEM70, TNF, TNNI1, TNNT2, TPMT
